# Activated NTRK2 signals through FRS2 and FRS3

Organism: Homo sapiens
Source: miEAA, miRPathDB Reactome mature

microRNAs (17):
hsa-miR-124-3p, hsa-miR-143-3p, hsa-miR-181a-5p, hsa-miR-200b-3p, hsa-miR-200c-3p, hsa-miR-206, hsa-miR-22-3p, hsa-miR-27a-3p, hsa-miR-376c-3p, hsa-miR-429, hsa-miR-433-3p, hsa-miR-4632-3p, hsa-miR-543, hsa-miR-548b-3p, hsa-miR-622, hsa-miR-663a, hsa-miR-96-5p
